Organism: Mus musculus
Source: Gene Ontology annotations
Aspect: molecular function
Evidence codes: IEA electronic annotation; IMP mutant phenotype; ISO sequence orthology

Genes annotated directly (2):
- Fads1 (fatty acid desaturase 1): enables, ISO
- Fads2 (fatty acid desaturase 2): enables, IMP (part of fatty acid biosynthetic process) PMID:19172737; IMP (occurs in endoplasmic reticulum membrane) PMID:19351970; IEA

GO term: acyl-CoA 6-desaturase activity
Catalysis of the introduction of a cis double bond at carbon 6 of acyl-CoAs, introducing a new double bond between a pre-existing double bond and the carboxyl-end of the fatty acid. Specific reactions include: (9Z,12Z)-octadecadienoyl-CoA + 2 Fe(II)-[cytochrome b5] + 2 H+ + O2 = (6Z,9Z,12Z)-octadecatrienoyl-CoA + 2 Fe(III)-[cytochrome b5] + 2 H2O; and (9Z,12Z,15Z)-octadecatrienoyl-CoA + 2 Fe(II)-[cytochrome b5] + O2 + 2 H+ = (6Z,9Z,12Z,15Z)-octadecatetraenoyl-CoA + 2 Fe(III)-[cytochrome b5] + 2 H2O.
Identifier: GO:0016213
Synonyms: linoleoyl CoA desaturase activity; linoleoyl-CoA desaturase activity; linoleoyl-coenzyme A desaturase activity
Parent terms: is a acyl-CoA desaturase activity
